# autosomal dominant intellectual developmental disorder 77

Organism: Homo sapiens
Source: Rat Genome Database disease ontology annotations
Evidence codes: IAGP association of genotype and phenotype

An autosomal dominant intellectual developmental disorder that is characterized by global developmental delay that leads to mild to moderate intellectual disability and that has material basis in heterozygous mutation in the LRRC7 gene on chromosome 1q31.1.

Genes annotated directly (1):
- LRRC7 (leucine rich repeat containing 7): IAGP from ClinVar; IAGP from OMIM; IAGP from ClinVar PMID:25741868

Identifier: DOID:0081469
Synonyms: INTELLECTUAL DEVELOPMENTAL DISORDER, AUTOSOMAL DOMINANT 77
Parent terms: is a autosomal dominant intellectual developmental disorder
